# decreased ovary weight

Organism: Mus musculus
Source: Mouse Genome Informatics, Mammalian Phenotype annotations of single-gene genotypes

reduction in the average weight of the female reproductive gland containing the germ cells

Genes whose perturbation gives this phenotype (45):
- Ahr (aryl-hydrocarbon receptor): Ahr<tm1Bra>/Ahr<tm1Bra> PMID:17594909
- Aqp4 (aquaporin 4): Aqp4<tm1Gghu>/Aqp4<tm1Gghu> PMID:18976758
- Aspm (abnormal spindle microtubule assembly): Aspm<Gt(AJ0069)Wtsi>/Aspm<Gt(AJ0069)Wtsi> PMID:20823249; Aspm<Gt(AA0137)Wtsi>/Aspm<Gt(AA0137)Wtsi> PMID:20823249
- Atr (ataxia telangiectasia and Rad3 related): Atr<tm1Ofc>/Atr<tm1Ofc> PMID:19620979
- Bmi1 (Bmi1 proto-oncogene, polycomb ring finger): Bmi1<tm1Brn>/Bmi1<tm1Brn> PMID:30906217
- Cep250 (centrosomal protein 250): Cep250<tm1b(EUCOMM)Wtsi>/Cep250<tm1b(EUCOMM)Wtsi> PMID:35599622
- Cftr (CF transmembrane conductance regulator): Cftr<tm1Unc>/Cftr<tm1Unc> PMID:18325992; Cftr<tm1Kth>/Cftr<tm1Kth> PMID:18325992
- Cpeb3 (cytoplasmic polyadenylation element binding protein 3): Cpeb3<em1Gaoxu>/Cpeb3<em1Gaoxu> PMID:34930897
- Csf2 (colony stimulating factor 2 (granulocyte-macrophage)): Csf2<tm1Ard>/Csf2<tm1Ard> PMID:10684813
- Dmc1 (DNA meiotic recombinase 1): Dmc1<tm1Jcs>/Dmc1<tm1Jcs> PMID:9660953
- Dnd1 (DND microRNA-mediated repression inhibitor 1): Dnd1<Ter>/Dnd1<Ter> PMID:3860691
- Ezhip (EZH inhibitory protein): Ezhip<em1Marg>/Ezhip<em1Marg> PMID:31451685
- Faap100 (Fanconi anemia core complex associated protein 100): Faap100<em1Jzc>/Faap100<em1Jzc> PMID:37580696
- Fshr (follicle stimulating hormone receptor): Fshr<tm1Mha>/Fshr<tm1Mha> PMID:10803590; Fshr<tm1Saco>/Fshr<tm1Saco> PMID:11089565
- Galp (galanin-like peptide): Galp<tm1Stei>/Galp<tm1Stei> PMID:18775887
- Gata4 (GATA binding protein 4): Gata4<tm1.2Wtp>/Gata4<+> PMID:21248289
- Gnrhr (gonadotropin releasing hormone receptor): Gnrhr<Gt(181A6)Cmhd>/Gnrhr<Gt(181A6)Cmhd> PMID:20068010; Gnrhr<tm2.1(GNRHR)Djb>/Gnrhr<tm2.1(GNRHR)Djb> PMID:34939930
- Kiss1 (KiSS-1 metastasis-suppressor): Kiss1<tm1Rla>/Kiss1<tm1Rla> PMID:17595229
- Kiss1r (KISS1 receptor): Kiss1r<tm1Coll>/Kiss1r<tm1Coll> PMID:14573733; Kiss1r<tm1Rla>/Kiss1r<tm1Rla> PMID:17595229; Kiss1r<Gt1Stei>/Kiss1r<Gt1Stei> PMID:17699664; 1 more
- Lhcgr (luteinizing hormone/choriogonadotropin receptor): Lhcgr<tm1Zmlei>/Lhcgr<tm1Zmlei> PMID:11145749
- Lin28a (lin-28 homolog A): Lin28a<tm1Egm>/Lin28a<tm1Egm> PMID:23378032
- Mark2 (MAP/microtubule affinity regulating kinase 2): Mark2<Gt(pSABetageo)38Bss>/Mark2<Gt(pSABetageo)38Bss> PMID:10491259
- Mcph1 (microcephaly, primary autosomal recessive 1): Mcph1<tm1.2Kali>/Mcph1<tm1.2Kali> PMID:20107607
- Mirc33: Mirc33<em1Smoc>/Mirc33<em1Smoc> PMID:34135859
- Nos1 (nitric oxide synthase 1, neuronal): Nos1<tm2Plh>/Nos1<tm2Plh> PMID:12072412
- Npc1 (NPC intracellular cholesterol transporter 1): Npc1<m1N>/Npc1<m1N> PMID:15105438
- Nr5a1 (nuclear receptor subfamily 5, group A, member 1): Nr5a1<tm1Klp>/Nr5a1<tm2Klp> PMID:18703422
- Nsmf (NMDA receptor synaptonuclear signaling and neuronal migration factor): Nsmf<tm1a(KOMP)Wtsi>/Nsmf<tm1a(KOMP)Wtsi> PMID:25731822
- Pappa (pregnancy-associated plasma protein A): Pappa<tm1Cac>/Pappa<tm1Cac> PMID:20130263
- Prokr2 (prokineticin receptor 2): Prokr2<tm1Api>/Prokr2<tm1Api> PMID:16537498
- Sh2b1 (SH2B adaptor protein 1): Sh2b1<tm1Ayos>/Sh2b1<tm1Ayos> PMID:11940664
- Six6 (sine oculis-related homeobox 6): Six6<tm1Rsd>/Six6<tm1Rsd> PMID:21228153
- Spo11 (SPO11 initiator of meiotic double stranded breaks): Spo11<tm1Mjn>/Spo11<tm1Mjn> PMID:23039116
- Swsap1 (SWIM type zinc finger 7 associated protein 1): Swsap1<em1Mjn>/Swsap1<em1Mjn> PMID:30305635
- Sycp1 (synaptonemal complex protein 1): Sycp1<tm1Aps>/Sycp1<tm1Aps> PMID:15937223
- Tac2 (tachykinin 2): Tac2<tm1Tigm>/Tac2<tm1Tigm> PMID:25574869
- Terb2 (telomere repeat binding bouquet formation protein 2): Terb2<em1Leim>/Terb2<em1Leim> PMID:30718482; Terb2<em2Leim>/Terb2<em2Leim> PMID:30718482
- Tet1 (tet methylcytosine dioxygenase 1): Tet1<Gt(RRG140)Byg>/Tet1<Gt(RRG140)Byg> PMID:23151479
- Tmco1 (transmembrane and coiled-coil domains 1): Tmco1<tm1Tsta>/Tmco1<tm1Tsta> PMID:29467381
- Ubb (ubiquitin B): Ubb<tm1Rrk>/Ubb<tm1Rrk> PMID:18070917
- Ube3a (ubiquitin protein ligase E3A): Ube3a<tm1Alb>/Ube3a<tm1Alb> PMID:11756548
- Vgf (VGF nerve growth factor inducible): Vgf<tm1Srjs>/Vgf<tm1Srjs> PMID:10433265
- Zfp296 (zinc finger protein 296): Zfp296<tm1Miya>/Zfp296<tm1Miya> PMID:28963472
- Zp3 (zona pellucida glycoprotein 3): Zp3<tm1Pmw>/Zp3<tm1Pmw> PMID:9476659
- Zswim7 (zinc finger SWIM-type containing 7): Zswim7<em1Mjn>/Zswim7<em1Mjn> PMID:30305635

Identifier: MP:0004856
Synonyms: reduced ovary weight
Parent terms: is a small ovary; is a abnormal ovary weight
